Organism: Homo sapiens
Source: miEAA, NPInter mature

microRNAs (3):
- hsa-miR-668-3p
- hsa-miR-493-3p
- hsa-miR-370-3p

microRNA set: AC174470.1
